Organism: Homo sapiens
Source: miEAA, miRTarBase mature

microRNAs (15):
- hsa-miR-6762-3p
- hsa-miR-4716-5p
- hsa-miR-197-3p
- hsa-miR-4781-3p
- hsa-miR-5587-5p
- hsa-miR-484
- hsa-miR-1303
- hsa-miR-193b-5p
- hsa-miR-3155a
- hsa-miR-4680-5p
- hsa-miR-203b-3p
- hsa-miR-4635
- hsa-miR-7158-3p
- hsa-miR-6801-5p
- hsa-miR-3155b

microRNA set: C2orf68
